ATP biosynthetic process (GO:0006754)
Homo sapiens, miEAA, GO Annotations indirect mature

microRNAs (311):
hsa-let-7b-5p, hsa-let-7f-5p, hsa-miR-100-5p, hsa-miR-101-3p, hsa-miR-103a-2-5p, hsa-miR-106a-5p, hsa-miR-10a-5p, hsa-miR-1179, hsa-miR-1185-5p, hsa-miR-122-5p, hsa-miR-1225-3p, hsa-miR-1227-3p, hsa-miR-1228-3p, hsa-miR-1229-3p, hsa-miR-122b-5p, hsa-miR-1231, hsa-miR-1233-5p, hsa-miR-1234-3p, hsa-miR-1244, hsa-miR-1251-5p, hsa-miR-125a-3p, hsa-miR-125b-2-3p, hsa-miR-125b-5p, hsa-miR-1260b, hsa-miR-1262,
hsa-miR-1273h-5p, hsa-miR-128-3p, hsa-miR-1281, hsa-miR-1288-5p, hsa-miR-129-1-3p, hsa-miR-129-2-3p, hsa-miR-1292-3p, hsa-miR-1301-3p, hsa-miR-1304-3p, hsa-miR-130a-3p, hsa-miR-134-3p, hsa-miR-139-3p, hsa-miR-142-3p, hsa-miR-144-3p, hsa-miR-146a-5p, hsa-miR-1470, hsa-miR-149-3p, hsa-miR-149-5p, hsa-miR-150-5p, hsa-miR-151a-5p, hsa-miR-151b, hsa-miR-15b-5p, hsa-miR-16-5p, hsa-miR-17-5p, hsa-miR-182-5p,
hsa-miR-1827, hsa-miR-185-5p, hsa-miR-186-3p, hsa-miR-186-5p, hsa-miR-18a-3p, hsa-miR-1910-3p, hsa-miR-1915-3p, hsa-miR-193b-3p, hsa-miR-193b-5p, hsa-miR-194-3p, hsa-miR-196b-5p, hsa-miR-197-3p, hsa-miR-1972, hsa-miR-1976, hsa-miR-19b-3p, hsa-miR-200a-5p, hsa-miR-200b-5p, hsa-miR-21-5p, hsa-miR-211-5p, hsa-miR-216a-3p, hsa-miR-216a-5p, hsa-miR-218-5p, hsa-miR-219b-3p, hsa-miR-23a-3p, hsa-miR-23b-3p,
hsa-miR-24-3p, hsa-miR-26a-5p, hsa-miR-27a-3p, hsa-miR-27b-3p, hsa-miR-29b-1-5p, hsa-miR-29b-3p, hsa-miR-302f, hsa-miR-30b-3p, hsa-miR-30b-5p, hsa-miR-30e-5p, hsa-miR-31-5p, hsa-miR-3123, hsa-miR-3134, hsa-miR-3145-5p, hsa-miR-3157-5p, hsa-miR-320a-3p, hsa-miR-320b, hsa-miR-324-3p, hsa-miR-324-5p, hsa-miR-331-3p, hsa-miR-335-5p, hsa-miR-339-3p, hsa-miR-340-3p, hsa-miR-3605-5p, hsa-miR-3612,
hsa-miR-3613-3p, hsa-miR-3615, hsa-miR-3622a-3p, hsa-miR-3622b-3p, hsa-miR-3622b-5p, hsa-miR-3655, hsa-miR-3663-5p, hsa-miR-3667-3p, hsa-miR-3679-5p, hsa-miR-3681-3p, hsa-miR-3689a-3p, hsa-miR-3689b-3p, hsa-miR-3689c, hsa-miR-3689d, hsa-miR-3714, hsa-miR-371a-5p, hsa-miR-371b-5p, hsa-miR-372-5p, hsa-miR-373-5p, hsa-miR-374c-3p, hsa-miR-377-5p, hsa-miR-378a-5p, hsa-miR-383-3p, hsa-miR-3925-3p, hsa-miR-3929,
hsa-miR-3934-5p, hsa-miR-3974, hsa-miR-422a, hsa-miR-423-3p, hsa-miR-423-5p, hsa-miR-4252, hsa-miR-4255, hsa-miR-4269, hsa-miR-4279, hsa-miR-4284, hsa-miR-4288, hsa-miR-4290, hsa-miR-4318, hsa-miR-433-3p, hsa-miR-4443, hsa-miR-4457, hsa-miR-4468, hsa-miR-4476, hsa-miR-4478, hsa-miR-4481, hsa-miR-4485-5p, hsa-miR-4514, hsa-miR-4524a-3p, hsa-miR-4534, hsa-miR-4536-5p,
hsa-miR-4537, hsa-miR-454-5p, hsa-miR-455-3p, hsa-miR-4639-3p, hsa-miR-4640-5p, hsa-miR-4645-5p, hsa-miR-4648, hsa-miR-4649-3p, hsa-miR-4654, hsa-miR-4673, hsa-miR-4684-5p, hsa-miR-4687-5p, hsa-miR-4691-3p, hsa-miR-4692, hsa-miR-4693-5p, hsa-miR-4695-5p, hsa-miR-4701-3p, hsa-miR-4703-3p, hsa-miR-4722-3p, hsa-miR-4726-3p, hsa-miR-4726-5p, hsa-miR-4727-5p, hsa-miR-4728-3p, hsa-miR-4728-5p, hsa-miR-4738-3p,
hsa-miR-4745-5p, hsa-miR-4755-3p, hsa-miR-4769-5p, hsa-miR-4772-3p, hsa-miR-4787-5p, hsa-miR-4797-5p, hsa-miR-483-3p, hsa-miR-493-3p, hsa-miR-498-5p, hsa-miR-5001-3p, hsa-miR-5007-5p, hsa-miR-5009-5p, hsa-miR-505-5p, hsa-miR-508-5p, hsa-miR-5089-5p, hsa-miR-5091, hsa-miR-510-3p, hsa-miR-513a-5p, hsa-miR-513b-5p, hsa-miR-517-5p, hsa-miR-5193, hsa-miR-542-3p, hsa-miR-544a, hsa-miR-548c-3p, hsa-miR-552-3p,
hsa-miR-554, hsa-miR-5571-5p, hsa-miR-5582-5p, hsa-miR-5583-3p, hsa-miR-5682, hsa-miR-5690, hsa-miR-5693, hsa-miR-574-3p, hsa-miR-585-5p, hsa-miR-590-5p, hsa-miR-605-5p, hsa-miR-6069, hsa-miR-6086, hsa-miR-6131, hsa-miR-6134, hsa-miR-615-3p, hsa-miR-616-5p, hsa-miR-6165, hsa-miR-619-5p, hsa-miR-622, hsa-miR-624-3p, hsa-miR-627-3p, hsa-miR-629-3p, hsa-miR-632, hsa-miR-633,
hsa-miR-640, hsa-miR-645, hsa-miR-6499-3p, hsa-miR-650, hsa-miR-6506-5p, hsa-miR-6508-3p, hsa-miR-6511a-5p, hsa-miR-6515-3p, hsa-miR-6516-5p, hsa-miR-652-3p, hsa-miR-653-5p, hsa-miR-661, hsa-miR-663a, hsa-miR-665, hsa-miR-668-5p, hsa-miR-6715b-5p, hsa-miR-6720-3p, hsa-miR-6727-3p, hsa-miR-6728-3p, hsa-miR-6734-3p, hsa-miR-6736-5p, hsa-miR-6738-3p, hsa-miR-6747-3p, hsa-miR-675-5p, hsa-miR-676-5p,
hsa-miR-6764-5p, hsa-miR-6776-5p, hsa-miR-6777-3p, hsa-miR-6778-5p, hsa-miR-6779-3p, hsa-miR-6779-5p, hsa-miR-6780a-5p, hsa-miR-6781-5p, hsa-miR-6785-5p, hsa-miR-6790-3p, hsa-miR-6791-3p, hsa-miR-6793-3p, hsa-miR-6794-3p, hsa-miR-6799-5p, hsa-miR-6805-5p, hsa-miR-6807-5p, hsa-miR-6812-3p, hsa-miR-6821-3p, hsa-miR-6827-3p, hsa-miR-6829-3p, hsa-miR-6836-3p, hsa-miR-6840-3p, hsa-miR-6843-3p, hsa-miR-6845-3p, hsa-miR-6848-3p,
hsa-miR-6850-3p, hsa-miR-6851-5p, hsa-miR-6853-5p, hsa-miR-6861-5p, hsa-miR-6869-5p, hsa-miR-6870-3p, hsa-miR-6871-3p, hsa-miR-6876-5p, hsa-miR-6877-5p, hsa-miR-6880-5p, hsa-miR-6881-3p, hsa-miR-6883-5p, hsa-miR-6890-3p, hsa-miR-6895-5p, hsa-miR-7106-5p, hsa-miR-7107-5p, hsa-miR-7110-3p, hsa-miR-7114-5p, hsa-miR-7162-3p, hsa-miR-744-5p, hsa-miR-764, hsa-miR-7847-3p, hsa-miR-7977, hsa-miR-8058, hsa-miR-8082,
hsa-miR-873-5p, hsa-miR-877-3p, hsa-miR-877-5p, hsa-miR-892a, hsa-miR-92a-3p, hsa-miR-92b-3p, hsa-miR-93-5p, hsa-miR-935, hsa-miR-942-5p, hsa-miR-96-3p, hsa-miR-98-5p
